Phenotype: apoptosis: decreased
Species: Candida albicans SC5314
Database: Candida Genome Database phenotype annotations
Description: An energy-dependent, programmed form of cell death that is characterized by phenotypic markers such as increased levels of reactive oxygen species (often detected via DHE staining), externalization of phosphatidylserine (measured by annexin V staining), and DNA fragmentation (detected using the TUNEL assay). Other processes observed during apoptosis include chromosome condensation and breakdown of mitochondria, including loss of membrane potential and release of cytochrome c. Cells undergoing apoptosis do not lose plasma membrane integrity (measured by propidium iodide staining) until late in the process.

Genes whose perturbation gives this phenotype (13):
- CAALFM_C208100WA (uncharacterized protein): null, homozygous diploid, classical genetics PMID:27121326
- CAP1 (DNA-binding transcription factor): overexpression, heterozygous diploid, classical genetics, apoptotic response to Baicalein (BE) is less severe than in wild type PMID:19734718
- CHK1 (Chk1p): null, homozygous diploid, classical genetics PMID:39290132
- CMP1 (calcineurin catalytic subunit A): null, homozygous diploid, classical genetics PMID:23028789
- CRZ1 (DNA-binding transcription factor): null, homozygous diploid, classical genetics PMID:23028789
- CYR1 (adenylate cyclase): null, homozygous diploid, classical genetics, increased resistance to apoptosis-inducing stimuli PMID:16407097
- GEI1: null, homozygous diploid, classical genetics, specifically stress-induced apoptosis PMID:42557784
- HSP90 (Hsp90 family chaperone): repressible, heterozygous diploid, classical genetics, repressive conditions, doxycycline or tetracycline PMID:23028789
- MCA1 (Ca(2+)-dependent cysteine protease): null, homozygous diploid, classical genetics, in response to amphtericin B 0.5 ug/ml PMID:21415530; null, homozygous diploid, classical genetics, decreased apoptotic cell death upon H2O2 treatment PMID:19049890
- MOH1 (Moh1p): null, homozygous diploid, classical genetics, lower proportion of apoptotic cells after genotoxic stress PMID:40915675
- NMA111 (Nma111p): null, homozygous diploid, classical genetics PMID:35534671
- RAS1 (Ras family GTPase): null, homozygous diploid, classical genetics, increased resistance to apoptosis-inducing stimuli PMID:16407097
- YBH3: null, homozygous diploid, classical genetics PMID:35534671
